GO term: proximal dendrite
Species: Mus musculus
Database: Gene Ontology annotations
Description: The dendrite of the dendritic tree that is closest to the neuronal cell body (the soma).
Identifier: GO:1990635
Parent terms: is a dendrite
Child terms with annotated genes: basal proximal dendrite (1)
Aspect: cellular component
Evidence codes: IBA biological aspect of ancestor; IDA direct assay; IEA electronic annotation; ISO sequence orthology

Genes annotated directly (3):
- Gigyf2 (GRB10 interacting GYF protein 2): is active in, IBA | located in, IDA (part of hippocampus pyramidal layer; part of dentate gyrus of hippocampal formation) PMID:20670374; IEA; ISO
- Kcnb1 (potassium voltage gated channel, Shab-related subfamily, member 1): located in, ISO; IEA
- Ppp5c (protein phosphatase 5, catalytic subunit): located in, ISO; IEA

Genes annotated directly: located in, ISO (11):
- Dlg4 (discs large MAGUK scaffold protein 4)
- Fmr1 (fragile X messenger ribonucleoprotein 1)
- Gria1 (glutamate receptor, ionotropic, AMPA1 (alpha 1))
- Grip1 (glutamate receptor interacting protein 1)
- Kcnab1 (potassium voltage-gated channel, shaker-related subfamily, beta member 1)
- Map2 (microtubule-associated protein 2)
- Pcsk5 (proprotein convertase subtilisin/kexin type 5)
- Ptpn5 (protein tyrosine phosphatase, non-receptor type 5)
- Rab3ip (RAB3A interacting protein)
- Slc1a1 (solute carrier family 1 (neuronal/epithelial high affinity glutamate transporter, system Xag), member 1)
- Syncrip (synaptotagmin binding, cytoplasmic RNA interacting protein)

Further genes annotated to more specific terms (1):
Nefh
